Phenotype: olfactory pit
Species: Danio rerio
Database: ZFIN single-gene phenotypes, by affected structure or process
Identifier: ZFA:0000130
Synonyms: nasal canal; nasal cavity; nasal pit; olfactory cavity
Parent terms: is a anatomical entity; is a anatomical space; part of peripheral olfactory organ
Aspect: zebrafish anatomy

Genes whose perturbation gives this phenotype (30):
- armc9 (armadillo repeat containing 9): (cilium decreased amount) armc9<zh504/zh504> ZDB-PUB-200527-4; (cilium spatial pattern) armc9<zh502/zh502> ZDB-PUB-200527-4; (cilium spatial pattern) armc9<zh504/zh504> ZDB-PUB-200527-4; 5 more
- bbs1 (Bardet-Biedl syndrome 1): (cilium decreased mobility) hsc5Tg + MO2-bbs1 ZDB-PUB-131025-1
- ccdc28b (coiled-coil domain containing 28B): (morphology) WT + CRISPR1-ccdc28b + CRISPR2-ccdc28b ZDB-PUB-180223-15; (morphology) WT + MO3-ccdc28b ZDB-PUB-180223-15; (cilium disorganized) WT + MO3-ccdc28b ZDB-PUB-121005-23
- cep83 (centrosomal protein 83): (cilium decreased amount) WT + MO1-cep83 ZDB-PUB-170525-3
- cyb5d1 (cytochrome b5 domain containing 1): (cilium movement process quality) WT + MO1-cyb5d1 ZDB-PUB-210421-1; (cilium movement increased frequency) cyb5d1<ouc2024/ouc2024> ZDB-PUB-210421-1
- dnaaf19 (dynein axonemal assembly factor 19): (epithelial cilium movement involved in extracellular fluid movement arrested) dnaaf19<tn222a/tn222a>; jf5Tg ZDB-PUB-170104-8; (epithelial cilium movement involved in extracellular fluid movement arrested) dnaaf19<tn222a/tn222a> ZDB-PUB-170104-8
- e2f5 (E2F transcription factor 5): (multi-ciliated epithelial cell absent) e2f5<ouc2019/ouc2019> ZDB-PUB-200403-138
- fosab (Fos proto-oncogene, AP-1 transcription factor subunit b): (decreased size) gz7Tg + CRISPR1-fosab + CRISPR2-fosab ZDB-PUB-230904-62; (decreased size) gz7Tg + MO2-fosab ZDB-PUB-230904-62
- foxi1 (forkhead box i1): (increased size) x24Tg + MO2-foxi1 + MO2-gata3 ZDB-PUB-121030-17
- foxj1b (forkhead box J1b): (decreased size) foxj1b<sq5719/sq5719> ZDB-PUB-240126-5; (has fewer parts of type multi-ciliated epithelial cell motile cilium) foxj1b<sq5719/sq5719> ZDB-PUB-240126-5
- fto (FTO alpha-ketoglutarate dependent dioxygenase): (cilium decreased amount) AB/TL + MO1-fto ZDB-PUB-140415-24
- gata3 (GATA binding protein 3): (increased size) x24Tg + MO2-foxi1 + MO2-gata3 ZDB-PUB-121030-17
- glis2b (GLIS family zinc finger 2b): (cilium decreased mobility) hsc5Tg + MO1-glis2b ZDB-PUB-131025-1
- golgb1 (golgin B1): (cilium assembly process quality) WT + MO2-golgb1 ZDB-PUB-170527-6; (cilium assembly process quality) WT + MO1-golgb1 ZDB-PUB-170527-6
- ift122 (intraflagellar transport 122 homolog (Chlamydomonas)): (cilium absent) ift122<jj263/jj263> ZDB-PUB-160930-6; (cilium swollen) ift122<jj263/jj263> ZDB-PUB-160930-6; (cilium disorganized) ift122<jj263/jj263> ZDB-PUB-160930-6; 1 more
- ift172 (intraflagellar transport 172): (cilium truncated) WT + MO2-ift172 ZDB-PUB-131119-25; (cilium shortened) WT + MO2-ift172 ZDB-PUB-131119-25
- ift20 (intraflagellar transport 20 homolog (Chlamydomonas)): (cilium decreased amount) WT + MO1-ift20 ZDB-PUB-080331-1
- ift38 (intraflagellar transport 38): (cilium absent) cluap1<au5/au5> ZDB-PUB-140628-4
- ift46 (intraflagellar transport 46 homolog (Chlamydomonas)): (cilium decreased length) WT + MO2-ift46 ZDB-PUB-150301-13
- ift54 (intraflagellar transport 54): (cilium decreased amount) WT + MO1-traf3ip1 ZDB-PUB-080331-1
- ift74 (intraflagellar transport 74): (cilium decreased distribution) ift74<ouc2031/ouc2031> ZDB-PUB-210911-10; (cilium decreased amount) ift74<ouc2031/ouc2031> ZDB-PUB-210911-10
- jazf1b (JAZF zinc finger 1b): (cilium decreased length) WT + MO1-jazf1b ZDB-PUB-100910-34
- kif3a (kinesin family member 3A): (cilium absent) kif3a<sa1617/sa1617> ZDB-PUB-160519-37
- olfm2a (olfactomedin 2a): (decreased size) WT + MO2-olfm2a ZDB-PUB-071129-2
- rer1 (retention in endoplasmic reticulum sorting receptor 1): (cilium decreased length) AB + MO2-rer1 ZDB-PUB-130403-6
- rsph9 (radial spoke head component 9): (cilium non-functional) WT + MO2-rsph9 ZDB-PUB-090217-15; (cilium decreased functionality) WT + MO2-rsph9 ZDB-PUB-090217-15; (obstructed) WT + MO2-rsph9 ZDB-PUB-090217-15; 3 more
- smarca4a (SWI/SNF related BAF chromatin remodeling complex subunit ATPase 4a): (decreased size) smarca4a<a8/a8> ZDB-PUB-230427-57
- togaram1 (TOG array regulator of axonemal microtubules 1): (cilium decreased amount) togaram1<zh509/zh509> ZDB-PUB-200527-4; (cilium spatial pattern) togaram1<zh508/zh508> ZDB-PUB-200527-4; (cilium decreased amount) togaram1<zh508/zh508> ZDB-PUB-200527-4; 3 more
- unm_tq253g: (mislocalised medially) unm_tq253g<tq253g/tq253g> ZDB-PUB-970210-30
- wdr11 (WD repeat domain 11): (motile cilium decreased amount) AB/TL + MO1-wdr11 ZDB-PUB-171222-2; (motile cilium absent) AB/TL + MO1-wdr11 ZDB-PUB-171222-2; (motile cilium decreased amount) AB/TL + MO2-wdr11 ZDB-PUB-171222-2; 1 more
